TG(14:1(9Z)/22:5(7Z,10Z,13Z,16Z,19Z)/22:4(7Z,10Z,13Z,16Z))
Homo sapiens, Harmonizome dataset HMDB Metabolites of Enzymes

Link: http://www.hmdb.ca/metabolites/HMDB48359
Set type: metabolite
Association: protein-metabolite associations by manual literature curation
Measurement: association by literature curation

Genes (34):
APOA1 APOA4 APOA5 APOB APOC3 APOE CD36 CEL CES1 CETP CPT1A CPT1B CPT2 DGAT1 DGAT2 LIPA LIPC LIPE LIPF LIPG LPL MGLL MOGAT1 MOGAT2 MOGAT3
MTTP P4HB PLB1 PNLIP PNLIPRP1 PNLIPRP2 PNPLA3 PNPLA4 SLC27A1
